Organism: Mus musculus
Source: miEAA, MNDR precursor

microRNAs (1):
- mmu-let-7b

microRNA set: Gaucher disease
